Organism: Rattus norvegicus
Source: miEAA, miRWalk Diseases mature

microRNAs (1):
rno-miR-21-5p

microRNA set: Brain Injuries
